# T cell, Kidney, Renal Clear Cell Carcinoma

Organism: Homo sapiens
Source: CellMarker 2.0
Tissue: Kidney
Condition: Renal Clear Cell Carcinoma

Marker genes (12):
- CCR8 (C-C motif chemokine receptor 8): experiment (PMID 34599187)
- TNFRSF9 (TNF receptor superfamily member 9): experiment (PMID 34599187)
- MAGEH1 (MAGE family member H1): experiment (PMID 34599187)
- IL2RA (interleukin 2 receptor subunit alpha): experiment (PMID 34599187)
- TNFRSF18 (TNF receptor superfamily member 18): experiment (PMID 34599187)
- CTLA4 (cytotoxic T-lymphocyte associated protein 4): experiment (PMID 34599187)
- LAYN (layilin): experiment (PMID 34599187)
- ICOS (inducible T cell costimulator): experiment (PMID 34599187)
- FOXP3 (forkhead box P3): experiment (PMID 34599187)
- CD177 (CD177 molecule): experiment (PMID 34599187)
- TNFRSF4 (TNF receptor superfamily member 4): experiment (PMID 34599187)
- CD3: experiment (PMID 34019793)

Cell Ontology: CL:0000084
Papers: Single-cell protein activity analysis identifies recurrence-associated renal tumor macrophages. Cell 2021 (PMID 34019793) | CD184 modulates the function and homeostasis of tumor-infiltrating regulatory T cells. Nature communications 2021 (PMID 34599187)
